Organism: Homo sapiens
Source: DGIdb

Targets (6):
- NFE2L2 (NFE2 like bZIP transcription factor 2): DTC
- RORC (RAR related orphan receptor C): DTC
- ERVW-4 (endogenous retrovirus group W member 4): inhibitor; ChEMBL
- ATXN2 (ataxin 2): DTC
- CYP3A4 (cytochrome P450 family 3 subfamily A member 4): DTC
- AR (androgen receptor): DTC

Compound: NELFINAVIR MESYLATE
